Organism: Homo sapiens
Source: Enrichr library PFOCR Pathways 2023
Set type: genes read from a pathway figure of a published paper
Resource: https://pfocr.wikipathways.org/

Genes (19):
FAF1, GSC, HEY1, ITCH, LTBP1, MIXL1, MYCBP2, NEDD4L, RNF111, SKP2, SMAD2, SMAD3, SMAD4, SMAD7, SMURF1, SMURF2, TGFBR2, TRIM33, WWP1

Gene set: PMC6826584 F4
Study: PMC6826584
